ARR1 (Arr1p)
Saccharomyces cerevisiae, TFLink, small-scale evidence

Targets (10):
- CCC1 (Ccc1p): tag visualisation by luciferase assay [Yeastract]; PMID 25368382, 24170807
- GSH1 (glutamate--cysteine ligase): array technology/partial DNA sequence identification by hybridization,reverse transcription pcr,tag visualisation by enzyme assay [Yeastract]; PMID 18439143, 15575969, 14978214, 24170807
- TRX1 (thioredoxin TRX1): reverse transcription pcr [Yeastract]; PMID 18439143, 24170807
- YCF1 (ATP-binding cassette glutathione S-conjugate transporter YCF1): array technology/partial DNA sequence identification by hybridization,northern blot,tag visualisation by enzyme assay [Yeastract]; PMID 24170807, 15575969, 14978214, 15147884
- FRM2 (type II nitroreductase): electrophoretic mobility shift assay [Yeastract]; PMID 18593383, 24170807
- ARR3 (Arr3p): chromatin immunoprecipitation assay,electrophoretic mobility shift assay,northern blot,one hybrid,quantitative pcr,quantitative reverse transcription pcr,tag visualisation by enzyme assay [Yeastract]; PMID 15147884, 26711267, 18593383, 17200139, 26276098, 24170807 and 3 more
- LEU1 (3-isopropylmalate dehydratase LEU1): array technology/partial DNA sequence identification by hybridization,quantitative reverse transcription pcr [Yeastract]; PMID 18593383, 30025855, 24170807
- TRX2 (thioredoxin TRX2): reverse transcription pcr [Yeastract]; PMID 18439143, 24170807
- ARR2 (Arr2p): array technology/partial DNA sequence identification by hybridization,chromatin immunoprecipitation assay,electrophoretic mobility shift assay,northern blot,quantitative pcr,quantitative reverse transcription pcr,reverse transcription pcr [Yeastract]; PMID 14978214, 15147884, 26711267, 18593383, 28188921, 24170807 and 3 more
- SOD1 (superoxide dismutase SOD1): reverse transcription pcr [Yeastract]; PMID 18439143, 24170807
